microRNA: mmu-miR-759
Species: Mus musculus
Database: DIANA-TarBase v9

Targets supported by HITS-CLIP (5):
Elk4, Ncoa2, Nfe2l1, Plau, Srsf2
